muscle cell proliferation
Mus musculus, Gene Ontology annotations

The expansion of a muscle cell population by cell division.

Identifier: GO:0033002
Synonyms: myocyte proliferation
Parent terms: is a cell population proliferation
Child terms with annotated genes: striated muscle cell proliferation (29); smooth muscle cell proliferation (11)
Aspect: biological process
Evidence codes: IEA electronic annotation; ISO sequence orthology

Genes annotated directly (1):
- Megf10 (multiple EGF-like-domains 10): involved in, IEA; ISO

Further genes annotated to more specific terms (39):
- Abl1 (Abl proto-oncogene 1, non-receptor tyrosine kinase)
- Agt (angiotensinogen)
- Arid2 (AT-rich interaction domain 2)
- Bmp10 (bone morphogenetic protein 10)
- Ccn3 (cellular communication network factor 3)
- Ctnnb1 (catenin beta 1)
- Ddit3 (DNA-damage inducible transcript 3)
- Dipk2a (divergent protein kinase domain 2A)
- Dsn1 (DSN1 homolog, MIS12 kinetochore complex component)
- Ednra (endothelin receptor type A)
- Enpp1 (ectonucleotide pyrophosphatase/phosphodiesterase 1)
- Fes (Fes proto-oncogene, tyrosine kinase)
- Fgf1 (fibroblast growth factor 1)
- Fgf2 (fibroblast growth factor 2)
- Fos (Fos proto-oncogene, AP-1 transcription factor subunit)
- Foxc1 (forkhead box C1)
- Foxc2 (forkhead box C2)
- Kpna1 (karyopherin subunit alpha 1)
- Mir504 (microRNA 504)
- Myb (Myb proto-oncogene, transcription factor)
- Naa35 (N(alpha)-acetyltransferase 35, NatC auxiliary subunit)
- Ndc80 (NDC80 kinetochore complex component)
- Nkx2-5 (NK2 homeobox 5)
- Nol3 (nucleolar protein 3 (apoptosis repressor with CARD domain))
- Notch1 (notch 1)
- Poldip2 (polymerase (DNA-directed), delta interacting protein 2)
- Prkar1a (protein kinase, cAMP dependent regulatory, type I, alpha)
- Prnp (prion protein)
- Rtl1 (retrotransposon Gaglike 1)
- Rxra (retinoid X receptor alpha)
- Rxrb (retinoid X receptor beta)
- Ski (ski proto-oncogene)
- Smad1 (SMAD family member 1)
- Snhg15 (small nucleolar RNA host gene 15)
- Spon2 (spondin 2, extracellular matrix protein)
- Sugt1 (SGT1, suppressor of G2 allele of SKP1 (S. cerevisiae))
- Tenm4 (teneurin transmembrane protein 4)
- Tgfb2 (transforming growth factor, beta 2)
- Tgfbr3 (transforming growth factor, beta receptor III)
